EEIG1 (Homo sapiens): relations recorded in curated interaction databases

EEIG1 interacts with BCAR1 (IntAct/BioGRID) [PMID 32296183]; CFTR (IntAct) [PMID 35156780]; CYSRT1 (IntAct/BioGRID) [PMID 32296183]; ENKD1 (IntAct/BioGRID) [PMID 25416956]; ESR1 (IntAct/BioGRID) [PMID 31527615]; NEDD9 (IntAct/BioGRID) [PMID 32296183]; NUP160 (BioGRID) [PMID 24927568]; PFDN5 (IntAct/BioGRID) [PMID 32296183]; SERPINB8 (IntAct/BioGRID) [PMID 28514442, 33961781]; SH3GL1 (IntAct/BioGRID) [PMID 25416956, 32296183]; SKAP1 (IntAct/BioGRID) [PMID 25416956, 31515488]; SKAP2 (BioGRID) [PMID 29568343]; TRIM25 (BioGRID) [PMID 29117863].